positive regulation of coagulation
Xenopus tropicalis, Gene Ontology annotations

Any process that activates or increases the frequency, rate or extent of coagulation.

Identifier: GO:0050820
Synonyms: positive regulation of clotting; up regulation of coagulation; up-regulation of coagulation; upregulation of coagulation
Parent terms: is a regulation of coagulation; is a positive regulation of multicellular organismal process
Regulates: positively regulates coagulation
Child terms with annotated genes: positive regulation of blood coagulation (3)
Aspect: biological process
Evidence codes: IBA biological aspect of ancestor

Genes annotated directly (2):
- serpine1 (serpin peptidase inhibitor, clade E (nexin, plasminogen activator inhibitor type 1), member 1): involved in, IBA
- serpinf2 (serpin peptidase inhibitor, clade F (alpha-2 antiplasmin, pigment epithelium derived factor), member 2): involved in, IBA

Further genes annotated to more specific terms (2):
- f2r (coagulation factor 2 (thrombin) receptor)
- f2 (coagulation factor II, thrombin)
